Organism: Homo sapiens
Source: DisGeNET, curated associations
Class: Sign or Symptom

Associated genes (16):
- CACNB4 (calcium voltage-gated channel auxiliary subunit beta 4): score 0.40; CTD; 1 papers
- UROC1 (urocanate hydratase 1): score 0.40; CTD; 1 papers
- ABCB7 (ATP binding cassette subfamily B member 7): score 0.30; CTD; 1 papers
- ARCN1 (archain 1 coat protein complex I subunit delta): score 0.30; CTD; 1 papers
- ATP7A (ATPase copper transporting alpha): score 0.30; CTD; 1 papers
- CACNA1A (calcium voltage-gated channel subunit alpha1 A): score 0.30; CTD; 1 papers
- CP (ceruloplasmin): score 0.30; CTD; 1 papers
- EGR3 (early growth response 3): score 0.30; CTD; 1 papers
- GABRA1 (gamma-aminobutyric acid type A receptor subunit alpha1): score 0.30; CTD; 1 papers
- GABRA4 (gamma-aminobutyric acid type A receptor subunit alpha4): score 0.30; CTD; 1 papers
- NPC1 (NPC intracellular cholesterol transporter 1): score 0.30; CTD; 1 papers
- SCN8A (sodium voltage-gated channel alpha subunit 8): score 0.30; CTD; 1 papers
- SLC2A1 (solute carrier family 2 member 1): score 0.30; CTD; 1 papers
- SOX2 (SRY-box transcription factor 2): score 0.30; CTD; 1 papers
- CACNA2D2 (calcium voltage-gated channel auxiliary subunit alpha2delta 2): score 0.30; CTD; 1 papers
- HCN1 (hyperpolarization activated cyclic nucleotide gated potassium channel 1): score 0.30; CTD; 1 papers

Disease: Ataxia, Truncal
UMLS: C0427190
